Organism: Homo sapiens
Source: Enrichr library Jensen COMPARTMENTS
Set type: proteins located in a subcellular compartment
Resource: http://compartments.jensenlab.org/

Genes (23):
- ARPP21 (cAMP regulated phosphoprotein 21)
- BFSP2 (beaded filament structural protein 2)
- CGA (glycoprotein hormones, alpha polypeptide)
- CHL1 (cell adhesion molecule L1 like)
- CPLX1 (complexin 1)
- CTDP1 (CTD phosphatase 1)
- CYP24A1 (cytochrome P450 family 24 subfamily A member 1)
- DECR1 (2,4-dienoyl-CoA reductase 1)
- EFS (embryonal Fyn-associated substrate)
- ETHE1 (ETHE1 persulfide dioxygenase)
- FAAH (fatty acid amide hydrolase)
- IGFBP2 (insulin like growth factor binding protein 2)
- KRT23 (keratin 23)
- LHB (luteinizing hormone subunit beta)
- MGAM (maltase-glucoamylase)
- NCF4 (neutrophil cytosolic factor 4)
- PHEX (phosphate regulating endopeptidase X-linked)
- SAMHD1 (SAM and HD domain containing deoxynucleoside triphosphate triphosphohydrolase 1)
- SRI (sorcin)
- TTR (transthyretin)
- TYRP1 (tyrosinase related protein 1)
- VCP (valosin containing protein)
- YME1L1 (YME1 like 1 ATPase)

Gene set: PSI associated light-harvesting complex I
